Organism: Homo sapiens
Source: Gene Ontology annotations
Aspect: cellular component
Evidence codes: IPI physical interaction

Genes annotated directly (3):
- BIRC2 (baculoviral IAP repeat containing 2): part of, IPI PMID:19153467
- BIRC5 (baculoviral IAP repeat containing 5): part of, IPI PMID:10949038
- DIABLO (diablo IAP-binding mitochondrial protein): part of, IPI PMID:19153467

GO term: survivin complex
A protein complex that negatively regulates apoptotic processes. Complex contains a component which belongs to the family of baculoviral IAP (inhibitor of apoptosis) repeat-containing proteins.
Identifier: GO:1990713
Synonyms: Baculoviral IAP repeat-containing protein 5 complex
Parent terms: is a nuclear protein-containing complex
